Phenotype: pathogen induced death increased
Species: Caenorhabditis elegans
Database: WormBase phenotype annotations
Description: Animals are more prone to lethality as a result of infection compared to control.
Identifier: WBPhenotype:0001271
Parent terms: is a pathogen susceptibility increased

Genes whose perturbation gives this phenotype (32):
- aqp-1 (Aquaporin): (RNAi) WBPaper00033181
- atg-7 (Ubiquitin-like modifier-activating enzyme ATG7): (RNAi) WBPaper00035076
- bec-1 (Beclin homolog): (RNAi) WBPaper00035076
- bli-3 (Dual oxidase 1): (RNAi) WBPaper00035115
- cdc-25.1 (M-phase inducer phosphatase cdc-25.1): (RNAi) WBPaper00037983
- ced-1 (Cell death abnormality protein 1): (allele) WBPaper00032930; (RNAi) WBPaper00032930
- ced-3 (Cell death protein 3 subunit p17): (allele) WBPaper00004574
- ced-4 (Cell death protein 4): (allele) WBPaper00004574
- ced-9 (Apoptosis regulator ced-9): (allele) WBPaper00004574
- clc-1 (Claudin): (RNAi) WBPaper00037983
- clec-60 (VWFA domain-containing protein): (RNAi) WBPaper00044718
- clec-65 (C-type lectin domain-containing protein): (RNAi) WBPaper00038213
- clec-87 (C-type lectin domain-containing protein 87): (RNAi) WBPaper00044718
- duox-2 (NAD(P)H oxidase (H2O2-forming)): (RNAi) WBPaper00035115
- egl-1 (Programmed cell death activator egl-1): (allele) WBPaper00004574
- egl-30 (Guanine nucleotide-binding protein subunit alpha): (RNAi) WBPaper00036653
- egl-8 (1-phosphatidylinositol 4,5-bisphosphate phosphodiesterase;1-phosphatidylinositol 4,5-bisphosphate phosphodiesterase beta egl-8;Phosphoinositide phospholipase C): (RNAi) WBPaper00036653
- gly-13 (Putative alpha-1,3-mannosyl-glycoprotein 2-beta-N-acetylglucosaminyltransferase): (RNAi) WBPaper00028824
- hsf-1 (Heat shock transcription factor hsf-1): (RNAi) WBPaper00033181
- lgg-1 (Protein lgg-1): (RNAi) WBPaper00035076
- lys-1 (Lysozyme-like protein 1): (RNAi) WBPaper00037983
- lys-7 (Lysozyme-like protein 7): (RNAi) WBPaper00038213
- pgp-5 (P-GlycoProtein related): (allele) WBPaper00031023
- pmk-1 (Mitogen-activated protein kinase pmk-1): (allele) WBPaper00049281; (RNAi) WBPaper00005709
- scav-1 (SCAVenger receptor (CD36 family) related): (RNAi) WBPaper00032930
- sek-1 (Dual specificity mitogen-activated protein kinase kinase sek-1): (RNAi) WBPaper00036653
- skn-1 (BZIP domain-containing protein;Protein skinhead-1): (allele) WBPaper00049281
- spp-1 (Saposin B-type domain-containing protein): (RNAi) WBPaper00033181
- T07C4.3 (ANK_REP_REGION domain-containing protein): (RNAi) WBPaper00033181
- tax-6 (Serine/threonine-protein phosphatase 2B catalytic subunit): (allele) WBPaper00067435
- tir-1 (ADP-ribosyl cyclase/cyclic ADP-ribose hydrolase;NAD(+) hydrolase tir-1;Sterile alpha and TIR motif-containing protein 1): (RNAi) WBPaper00031023; (RNAi) WBPaper00006488
- vhp-1 (Tyrosine-protein phosphatase vhp-1;protein-tyrosine-phosphatase): (allele) WBPaper00049281
